Organism: Homo sapiens
Source: Enrichr library Rummagene signatures
Set type: gene sets mined from supplementary tables of open-access papers
Resource: https://rummagene.com/

Labelled up (11):
- CD200R1 (CD200 receptor 1)
- CD200R1L (CD200 receptor 1 like)
- FPR1 (formyl peptide receptor 1)
- GPR152 (G protein-coupled receptor 152)
- IDE (insulin degrading enzyme)
- IGF1R (insulin like growth factor 1 receptor)
- IGF2R (insulin like growth factor 2 receptor)
- P2RY6 (pyrimidinergic receptor P2Y6)
- PROKR2 (prokineticin receptor 2)
- SORT1 (sortilin 1)
- TGFBR3 (transforming growth factor beta receptor 3)

Gene list: PMC9922684-mmc7.xlsx-overlay Epi-Up pg-hfd-pvalues-Unnamed 4
Study: PMC9922684
